SNU1196
Homo sapiens, Harmonizome dataset DepMap CRISPR Gene Dependency

cell line derived from biliary_tract (Cancer Cell Line Encyclopedia)

Link: https://depmap.org/portal/cell_line/ACH-000461
Set type: cell line
Association: gene-cell line associations by sensitivity of cell line to gene knockdown
Measurement: relative cell proliferation

Genes (898):
TNPO2 DYSF DIO3 CRIP1 PRICKLE4 VSIR SURF2 RIPOR3 ANKRD66 ADA2 IL20RB NEB RAB11B CGREF1 LRRN4CL PRDM16 TRIM42 CCSAP TFAP2E OSER1 RIMBP2 PPIG PRDM5 ANKRD6 E2F8
CAMSAP1 DPP8 TIMM17B DNAI7 SERGEF CPT1C KLK1 MB21D2 JUP FAM24A LARP4B CES2 TMEM150A CSMD2 SSNA1 BMAL2 HES4 MIF NTNG1 EVA1B TNFRSF1A PABPC4 HTRA1 ZNF546 TP53INP2
TPM3 KSR2 TUSC3 OR5P3 CSAD OAS2 SPTBN2 ESM1 LBHD1 FAM163B SLC6A1 SACK1H KIF1C ANXA8 OR10K2 C2CD3 KCNK5 ELFN2 AP5S1 PPFIA3 TP73 CYTH4 LDLRAD4 ABLIM2 UCP3
GJD2 FADS2 OR52N2 OR10H1 RND2 MAGEB4 OR51A4 NUP62CL MEGF11 RECQL PHF2 RAG2 TNR FAM153A FHOD1 GRIN1 TMEM25 CCRL2 SHFL PEX39 PCDHA13 GPAM FKBP11 ARRDC2 MEGF6
LRRC4C MTCL2 HEG1 FGF1 PFKFB1 C9orf50 RFXAP FLNB ICAM3 TSSC4 JAKMIP2 KRTAP3-2 GDI2 CLCF1 CAPN1 TTC36 UCP1 ZNF230 ZDHHC24 ZNF711 IL10RA IQGAP1 MNMIP1 MID1IP1 CLDN20
ZNF362 OSCP1 SGPP2 ZNF33B MTIF3 THY1 PET100 DNAJC21 TREML2 SLX4IP ITGA2B TSHZ1 POMK DHX34 EGR1 OR8B12 VAT1L TAS2R10 ITGAM CHP1 NNAT PPFIBP2 KLHL26 PDE10A TTLL5
ZNF506 CBR1 KCNC2 OR13J1 KRT73 PPP1R3F TMEM33 NTRK1 MS4A10 RHBDL3 TM4SF1 CEP95 SCNN1G PGF IMPACT THEMIS2 CXCL13 LMNTD1 MXRA8 TLE6 DKK4 ADAMTS4 IL4I1 FERMT1 ZNF680
TDO2 SEC24C ARC TP53I13 MOAP1 FRAT1 PTCHD1 OR7E24 SNCG RORB PRDM12 CDH3 ZFAND2B PEAK1 LY6G6C AJAP1 DMRTA1 SERP2 SPANXN5 MAPK13 CXCL1 PODXL TOMM6 HOMER3 GIPC3
EEF1E1 CELSR3 PCDHB15 LYVE1 ZFP42 GJB5 DLX1 CASKIN1 SYT5 STK38 PABPC3 ZSCAN18 STX6 C16orf46 DQX1 PAXX KRT6B WASHC2A CSNK1D LBX1 RBM5 HERC2 JMJD7 RGS20 KCNC4
LBX2 FSTL4 SLC25A43 TAAR5 MZT2B RIOK3 DRC11 PYGM ZNF708 IP6K2 INPPL1 OR2V1 WEE2 CBX5 REEP5 OR7A5 GNB3 THADA SPMAP1 DEPTOR PLEC GLI1 SCML4 UBR2 AHNAK
ATAT1 MAP7D2 BLTP1 C1RL CNNM4 PSEN2 MYH7 TMED1 OR2A5 C1orf50 NCR2 CYP4A22 HMMR CCKBR RAP2B KNDC1 GNPDA1 ADH6 AIG1 CIB2 OR10J1 CHRFAM7A MAGEE1 CXCL6 FANK1
GIN1 RBM26 ACTG2 RAB5B KRT74 GPR12 TM7SF2 DPP7 ST6GALNAC6 ZNF530 OGFRL1 EMSY CFH INO80E SCCPDH CYSRT1 GPR62 AP4B1 FLOT1 MSX2 CRYZ ARSJ ANKS1A CD33 GIP
MACO1 KCNA7 CAMK2D CCT8L2 HGSNAT OR2A25 DLG3 GCFC2 MAL POLR1D TMEM240 PGAM4 IL25 MMP11 ZNF784 SLPI CLIC4 CIMIP5 ADORA2A CCL4 PIK3C2G TGFB1I1 MTMR14 ALOX12B LRIT2
ZBTB49 OR52K2 TSPAN16 JAKMIP3 RAB25 SV2B PRRT1 CCDC77 RASGEF1A NRP2 RMND1 DUSP4 AKAP12 GIPC1 ZNF625 HSPB9 SLC20A2 FUNDC2 CD160 C11orf68 GADD45B ACTR1B CCSER2 DRAM2 B4GALNT4
LEAP2 RBFA DOK6 BTBD2 RAB33B ADRA2B SOCS6 DGCR6L SPTLC2 FBXO16 SLC2A12 HIVEP3 SVIL MMAB CCDC159 RAB11A POTEH FAM171A2 FAM186A CSF1R NOMO1 EXD3 IFI30 DUSP7 ST6GAL1
SLC9A2 CABIN1 FASTKD1 A3GALT2 H1-6 GCNT4 GLYR1 COL5A3 CEP120 TM4SF5 SLC22A25 VSIG2 NUSAP1 PCDHGA5 SDF2 DLGAP4 RFLNA CORT SCO1 CBR3 DNASE1L1 ITGAE ZDHHC17 EFCAB9 ST8SIA5
CRAMP1 USHBP1 AGO3 IL17D COX4I2 RFNG PARP9 ECPAS ANKEF1 KRTAP1-5 SAV1 P2RY1 CTNNB1 ANKRD26 KIF1A CHST5 NPAS4 DMAC1 NAP1L3 UGT1A9 FCGR2B MAP3K11 APOBEC3C CPZ SET
MARCHF2 POR NOVA2 ZNF513 STK40 ZNF813 MAP2K1 KIFC3 CIMIP4 WRAP73 APOLD1 DENND5B STPG3 RAB34 GOLPH3 KRT19 KRT36 TGFBI GSX1 KLF2 CATSPERD ASPM TUBA8 MPPED2 TDP2
FGD5 COG5 IFRD2 ABHD8 HYAL2 AASDH FKRP APLNR DAPK3 HDAC4 ZNF837 TCF7L2 TCEAL5 OIT3 PNRC2 TOMM34 TMEM276 MAMDC2 N4BP2 LAG3 LY6G5C AZIN2 CD63 ZNF622 JMY
CD5 CTRL GREB1L ZNF235 SOWAHD RTL8C CARD10 ZNF273 TBX10 MAN2B1 OR7C1 LTB PPP4R3A CHST6 LILRA4 NDN SNX20 FYB1 PPP1R1B CYP3A5 C3orf18 SLC19A2 PPP1R36 KLK7 TNXB
NOTCH2 SERPINA5 TMA7 CABP1 SLC30A9 VAC14 OR12D3 RELN SPATA6 RND1 PRNP CD300LG POTEC FOXP3 TIMM21 COX18 PCGF1 CLOCK TAAR2 KCNB2 GLTP AK3 MSH4 HDHD5 CD37
CCDC88C ATP5IF1 RNF10 SMLR1 OR2AT4 ZXDB TTC9C FRMD1 SYCN MREG TMEM181 OR5H2 RHEBL1 SSX5 B4GALNT2 GSTM2 CALY GSTZ1 PKIB REXO2 FUT3 EPHA8 TBC1D22B SPMIP9 PNMT
RNF212 NR1H4 CEP43 ARPIN RCAN3 ESRRB KLK12 SOX9 HYLS1 CASD1 MIER1 ARID3B HNF1B CDK17 FBXL20 BTBD10 SLC25A27 LTB4R2 TET3 AFP FGFRL1 MACF1 MOCS2 VEGFB OR10P1
MPP3 IGSF5 WSCD1 HTR3E CDCA2 CDCP2 KRTAP4-4 FBXO46 RPS6KA4 TMED5 TBC1D31 NDUFV2 CCDC87 TAFA4 NOL3 MATR3 IL7R VASP CNR1 FBXW8 PLEKHG7 ABCB10 MAP1LC3B2 CARS2 RASSF6
STAM IBA57 MST1R TFPT CYBRD1 GTPBP3 DGKQ SCAF8 CCDC88B ZNF184 ABCG4 PIAS1 KCNK3 ZNF658 SCGB1D4 CMTM6 PPP1R37 ACTR5 MTIF2 NHERF1 GLMN CADM4 FBXO10 SNX24 NDUFAF4
RFPL3 RGL2 LIM2 REV1 LANCL3 TEF ANKLE1 NHLH2 C21orf58 SCN4A FAM20A ECSIT ENDOG NDUFA10 ARMC9 GJA9 RNF181 RCBTB2 LCN9 NUBPL ALKAL1 ZBTB1 SLC48A1 ENDOU CHI3L1
DERA ARPC5 NDUFA3 FKBP8 CASTOR2 DIPK2B FAM177B ANO9 RTL3 CTSG IL18BP ENTREP1 ZNF552 PILRA SNAI1 HIGD2A PIK3R2 NDUFB2 SNAP29 FEZ2 CHRNA5 PCYT2 SCAF4 TREM2 MAP4K4
SPAG17 KCNT1 FHL3 YIPF3 MS4A6A MED23 TBC1D25 PIP4K2B CCR10 TSPAN1 DPYD DUSP8 GPATCH2L DST GFOD1 FEM1B MMRN2 SLC38A10 NDUFA9 ACOT2 LGALS9C MRPS33 IL11 LGI1 UBN1
ID1 CDR2 ID3 CUTA LARGE1 LRRN2 IMPA1 SHPRH GAGE12H CFP C2CD4B HCRTR2 NUDT8 UCHL5 INPP4A RGS9 CNOT7 DACT3 OR4C12 ODF1 DLL4 PUS3 NOXO1 CD9 NDUFB11
C1orf52 FBXO17 KCNN4 ARFGAP1 OSR1 TMEFF2 HLA-F DNASE1L3 COA6 SEC16B ABCG5 SMPDL3B S100A14 IGHMBP2 GNAO1 CLU AMBRA1 WNT16 MTERF1 NIPAL4 ZNF70 STPG4 DOP1A KRT80 KNSTRN
GPD1 THAP9 FAT2 NES OR7G1 MT1G SRC TMEM9 TRIM62 RIMBP3 FAHD2B OTUD5 RFPL2 UCMA ADGRF5 OR6C1 KRT9 TDG MAGT1 ATG16L2 HHATL PTPN12 CKLF MRPS17 INO80C
VPS26A PDE1A JPT1 COMMD5 GUCY2C PPIAL4G AP5B1 OR9Q2 N4BP2L1 PTPRE ARL8B NUDT7 SMPD4 ASS1 IGF1R PITPNM1 ACAP2 LCMT1 CANT1 DHRS13 EBLN1 EPDR1 CAB39 ALS2CL TIMM8A
PRSS53 OR2T12 TSPEAR RFESD RNASE7 SLC27A2 ZNF771 RNF121 CSRNP3 HELB GADD45GIP1 RBM6 TBC1D24 TLX3 TRNAU1AP OR6C70 PPIH GPR150 IL1RAP CDC42BPB NRG1 PAGE1 PYCR3 RUNDC3A LEPROT
FBLN7 FARP2 TEDC1 RET CLPX DLGAP5 ZNRF2 DTD1 LAMP5 ATMIN NDUFS3 TBC1D12 CSF3R RTL8A CLPP CBLL1 FOXN4 GPR78 PPP3CA ZNF48 BEND3 MBD3L1 GARNL3 ZSCAN29 TRIM28
WWP2 TAS1R3 AMIGO1 KRABD2 CDC25B DMTF1 NANOGNB IGF1 DPH5 WDR38 TPRN POU1F1 DLEU7 EPS8L1 KDM1A HPS6 SYDE2 DUSP3 IFT27 HPX KIF2C HAAO ADGRE5 OTOP3 CNTNAP3B
MSMP ZNF774 OR4C46 FARP1 HOPX CACNA2D2 ENAH COX19 STEEP1 SNTB2 SP1 PTMS ELOVL3 EVI5L SLC25A16 MLPH AHDC1 TIMM17A C8orf82 WFIKKN2 LRRC73 APPL2 FAM110B
